Organism: Arabidopsis thaliana
Source: Gene Ontology annotations
Aspect: molecular function
Evidence codes: IBA biological aspect of ancestor; IDA direct assay

Genes annotated directly (1):
- HST: enables, IDA PMID:16989822; IBA

GO term: homogentisate farnesyltransferase activity
Catalysis of the reaction: homogentisic acid + farnesyl diphosphate = 2-methyl-6-farnesylplastoquinol.
Identifier: GO:0010355
Parent terms: is a homogentisate prenyltransferase activity
